ZNF677 (zinc finger protein 677)
Homo sapiens, ChEA3 tissue library, ovary

Content: genes co-expressed with the factor in samples of this tissue

Co-expressed genes (300):
C5AR2, IL40, KCNK16, ABCD1P4, ABC7-481722F1.1, ARL2BPP3, MTCO1P54, MTCYBP11, RP11-529H20.3, OR11Q1P, RABEPKP1, BNIP3P20, IGSF21, PSMC1P6, PABPC1P13, OR4K3, RP11-349A22.2, OR5L1, SPMIP9, OR8A2P, GS1-388B5.4, PES1P1, RP1-20N18.4, DNM1P30, RP11-528A10.1,
RP11-497J7.2, NEU2, RP11-96L14.8, RP11-1166P10.6, IPPKP1, RP11-475I24.7, RPS4XP4, KRT19P3, RP11-440I14.4, LMAN1L, AC079781.8, RCC2P5, DUX4L34, ANKRD54P1, RP11-640N20.6, ASS1P4, OR6N1, RP11-74E24.2, RP11-545A16.3, FKBP4P7, CACNG2, RP4-614C10.5, AC017104.4, CHRNA3, PRSS40A,
RP11-298C3.2, OPN1MW, CD300LG, RP11-638L3.4, LRIT2, MRPL9P1, TMEM74B, RP11-30M20.1, RBPMS2P1, AC125238.3, KLK2, RP11-402P6.9, H2BC16P, EIF4BP8, ERICH4, ZBTB4, RNFT2, ACP7, RP5-988G15.1, AC004899.3, OR4A21P, IGKV1D-12, RP11-167N4.5, MICOS10-NBL1, RP11-356O24.1,
RP11-820K3.2, TSPY5P, GRIN1, CRX, FCER2, PPP1R26P4, ZKSCAN7, ALG1L2, UNGP3, OR1F12P, RP11-345J4.3, MAPK8IP2, RP11-12M9.3, ARHGAP36, SLC25A1P3, RP11-434I12.5, RP11-292B8.2, RAB5B, RPGR, RP11-347C12.3, PLN, TUBBP6, LARP1BP2, HSDL1, BRINP1,
RP11-109P14.2, MAPK14, RP11-261C10.7, FAM186B, TRGV9, NARS1P2, TSGA10IP, TRIM56, HSPB9, CTD-2550O8.7, CEACAMP11, UBE2QL1, HOXC4, RBM8B, AC000077.2, PROKR1, PSAT1P4, FTLP10, TPT1P12, RP11-552J9.14, ADH5P3, RPL26P19, GS1-590J6.2, AMZ2P1, TMBIM7P,
WDR31, CCNB3P1, PPP6R1, EIF4A2P5, AL353662.1, GARIN5A, AC020983.5, CDH26, NOTO, RPL19P20, NACA2, PKD2, PRAMENP, AC068491.3, PRR9, PPARGC1B, HSPA8P5, SLC25A44, SYBU, INKA2, POLR2J4, HRH2, NMUR1, HSFX2, LPAR5,
FAM222A, RP11-128B16.5, CTRB2, AC136289.1, RP11-434D2.9, PCGF6, RAD54L2, NLK, CH17-125A10.1, NANOGP7, RPL7P22, SVOP, RP4-791K14.2, PPFIBP2, CCL15, TNR, ST8SIA3, AC090283.3, CDCP2, FAM24A, LYPLA2P2, OR8B3, CNPY4, RP11-56P9.8, FMN1,
DNAAF6, RP11-76E16.2, YBX1P4, ARID5A, SHH, IGKV2OR22-4, ST3GAL1P1, RP11-402L1.12, RNF113B, DDX3P3, FAM234A, CATIP, HAND2, PLA2G7, RPH3A, LTO1, TMEM231, TAAR8, DLGAP4, TPRN, MGC2752, ZNF554, EPHA6, ZNF549, RPL5P1,
TVP23C, CA8, ARMC3, RP3-359N14.1, BRD7P6, KCTD19, ZNF788P, RP11-10D7.5, RP3-382I10.3, TRIM26, MOGAT3, DAGLA, LRRC37A5P, RP11-86K22.1, ABCG4, AUH, FEZ1, ZNF347, RP11-56P9.10, CTD-2027I19.2, ETV7, C22orf15, RP11-164C12.1, RP11-542C16.2, CTB-60B18.23,
OR9G9, CERKL, ABC7-42418200C9.1, ZGPAT, CEACAM19, AL354828.1, ZNF485, HEYL, FBXO48, SMIM31, LRRC74BNL, REG4, RP11-644F5.15, DMAC2L, SETDB1, CH17-60O17.7, AC064836.3, ZSWIM7, RSBN1L, RPL34P26, CTD-2542C24.2, RP11-390K5.1, CTA-351J1.1, RP13-88F20.1, AC068044.1,
RP11-214N16.2, RP11-566K19.9, BLACE, OR4F16, OR4F29, PRUNE1P1, SNTG1, FOXA1, CCDC157, ABC13-47488600E17.1, RP11-73M18.11, EBPL, AGAP13P, IGSF1, SALL4P2, FAM163A, R3HCC1, SHC1P2, COMMD5, RAB15, A4GALT, DUSP28, LGI1, CEACAM22P, RP1-296G17.3,
TMIE, CAMK2B, CEP41, RLN1, HEXIM1, ZNF667, KCNK12, AC002985.3, RP11-54D18.2, FRMD3, MEF2A, BPIFA3, RWDD4P1, ARPIN, CALCOCO2, MTND3P2, RP11-730A19.5, METRNL, FBXO46, TLR7, HMGB3P15, FOXD4L6, VPS50, LRTOMT, LHX5
